# CUX2 (cut like homeobox 2)

Organism: Homo sapiens
Source: ChEA3 tissue library, osteoblast
Content: genes co-expressed with the factor in samples of this tissue

Co-expressed genes (300):
CDC42BPG ZAN ANP32B RP11-331G2.6 AL691477.1 REXO1L1P MUC4 SCN2B KIF1C PRSS40A MGC2752 STUM GNRHR2 SCN4A AL353898.1 SLC4A5 HMCN2 ROCK1P1 TMPRSS3 RP11-483E23.2 KLK10 GOLGA6L2 AC009299.4 CFAP74 HNRNPA1P40
PCSK5 DLGAP3 RIMS2 ONECUT1 PGA3 ZNF556 AC156455.2 RASAL1 ACBD7 MC2R PTPRZ1 IGHE CD300LG FCRL2 EPHA10 KRT18P67 CST9L OR56A4 TCP11X2 TCAM1P RP11-804M7.1 SGSM1 IZUMO2 SRCIN1 IQCF4P
FGD2 SIGLEC20P RP11-204E4.4 ABC7-481722F1.1 AC004006.2 AC005626.3 AC007568.1 AC011233.2 AC068831.12 AC104843.4 AF003529.2 AL591704.9 AP000350.7 AP000648.6 APOBEC1 BNIP3P31 C1QBPP1 CEACAM4 CTA-150C2.20 CTBP2P1 CTC-360J11.6 CTC-447K7.1 CTC-499B15.1 CTD-2017D15.1 CTD-2151A2.3
CTD-2267G17.2 CTD-2355J17.2 CTHRC1P1 CUL4AP1 CYCSP44 DEFA4 DEFB121 EIF5P2 FXYD6P2 GAPDHP26 MAS1LP2 GS1-164F24.1 GS1-388B5.6 GS1-466O4.2 GU182353.1 HIGD1AP15 HINT2P1 H2BC1 H2BC2P HMGB1P15 HMGB1P32 HMGN2P21 HNRNPMP2 HOMER2P2 HSPA8P17
HSPE1P24 IGHEP1 IGHV1-24 IGHV3-20 IGHV3-36 IGHV3-71 IGHV7-27 IGHVII-44-2 IGHVII-60-1 IGHVIII-2-1 IGKV1D-16 IGKV2-19 IGKV2-38 IGKV2OR2-2 IGKV2OR2-7 IGKV2OR2-7D IGKV2OR2-8 IGKV3-31 IGKV3D-25 IGKV5-2 IGKV6D-41 IGLV3-13 IGLV3-30 IGLV3-31 IGLV7-35
KRT128P KRTAP10-13P KRTAP24-1 KRTAP5-14P KSR1P1 LIPT1P1 LL22NC03-48A11.14 MAGEB16 MTCO1P17 MTND2P23 NIP7P1 NIPA2P2 NUP58P1 OR10H4 OR13C8 OR1D5 OR1S1 OR2H5P OR4A46P OR51F3P OR5G4P OR5M14P OR5T2 OR6C3 OR6C6
OR6C68 OR6P1 OR9G2P OR9I1 OR9K1P OR9R1P PCNAP4 PGLYRP3 PIGCP2 PSMB7P1 RAB28P2 RAET1M RD3L RNASE12 RP1-106C24.1 RP1-127L4.10 RP1-13D10.5 RP1-232L24.5 RP1-253B10.2 RP1-85D24.2 RP11-118M12.2 RP11-1267H10.3 RP11-143N13.3 RP11-146P2.1 RP11-167P23.4
RP11-170L9.1 RP11-184C23.1 RP11-186O14.7 RP11-213N20.1 RP11-215H18.5 RP11-231E6.3 RP11-26H16.4 RP11-272G22.2 RP11-283C24.2 RP11-294C11.9 RP11-2P2.1 RP11-313H3.1 RP11-315O8.1 RP11-321E2.12 RP11-332G1.1 RP11-339A11.1 RP11-351N4.4 RP11-352B15.5 RP11-358N4.6 RP11-362A1.2 RP11-374I15.1 RP11-388E23.4 RP11-399D15.1 RP11-417P24.1 RP11-432M8.7
RP11-434J24.3 RP11-455J15.1 RP11-468N14.09 RP11-471G13.5 RP11-496D1.2 RP11-511I11.2 RP11-51C14.1 RP11-51I5.1 RP11-547L9.1 RP11-548K12.11 RP11-552J9.13 RP11-555K2.1 RP11-558F24.2 RP11-587P21.1 RP11-605P22.1 RP11-617O8.1 RP11-618I10.4 RP11-61K20.1 RP11-62L10.1 RP11-632K21.7 RP11-646E18.3 RP11-669M2.2 RP11-672F9.1 RP11-696N14.3 RP11-753E22.2
RP11-790I12.3 RP11-866E20.1 RP11-98E6.1 RP11-98H4.1 RP13-177J6.3 RP13-644M16.1 RP13-644M16.3 RP3-431P23.2 RP4-562D20.2 RP4-591B8.3 RP4-593A12.1 RP4-666O22.3 RP5-892F13.2 RPL18AP14 RPL21P24 RPL30P6 RPL7P40 RPS12P15 RTP5 SGO1P2 SLC20A1P3 SMCP SNRPGP7 TBX22 ELOCP32
ELOBP3 TEDDM2P TRAV25 TRBV19 TRBV6-2 TRBV6-3 TRGV10 TRMT112P4 TVP23BP2 TXNP7 UGT1A13P XXBAC-BPG13B8.11 ZNF519P2 ABC9-43961700F1.1 AC000111.4 AC005034.2 AC005255.6 AC007136.1 AC009965.1 AC010095.6 AC011513.3 AC016561.1 AC018693.5 AC073143.1 AC073464.6
AC078899.4 AC078974.2 AC079776.6 AC087499.9 AC090955.5 AC092570.1 AC093698.4 AC104306.4 AC104389.32 AC104698.2 AC105443.2 AC113618.2 AC114973.1 AC117947.1 AC130464.1 AC134915.1 AC136352.1 AC136616.2 AF146191.8 AF238378.7 AFM AGGF1P4 AGGF1P7 AL133247.3 AL591704.7
